# PLA2G4B

Organism: Homo sapiens
Source: Harmonizome dataset Pathway Commons Protein-Protein Interactions
Set type: interacting protein
Association: protein-protein associations from low-throughput or high-throughput protein-protein interaction data
Measurement: association by data aggregation

phospholipase A2, group IVB (cytosolic). This gene encodes a member of the cytosolic phospholipase A2 protein family. Phospholipase A2 enzymes hydrolyze the sn-2 bond of phospholipids, releasing lysophospholipids and fatty acids. This enzyme may be associated with mitochondria and early endosomes. Most tissues also express read-through transcripts from the upstream gene into this gene, some of which may encode fusion proteins combining the N-terminus of the upstream gene including its JmjC domain with the almost complete coding region of this gene, including the C2 and cytoplasmic phospholipase A2 domains. [provided by RefSeq, Jul 2008] (NCBI Entrez Gene Database, 100137049)

Genes (478):
ABR, ACAP2, ACOT11, ACTN4, ADAM10, ADRM1, AGK, AHNAK, AIDA, AKT1S1, ANKRD11, ANXA1, ANXA11, ANXA2, ANXA3, ANXA4, ANXA5, ANXA6, ANXA7, ANXA9, AP1G1, AP1M2, AP2A1, AP2B1, AP3D1,
ARAP1, ARCN1, ARF1, ARF4, ARHGAP35, ARHGAP8, ARHGEF10L, ARL1, ARL2, ARL6IP1, ARL8A, ASAH1, ASPSCR1, ATG5, ATG7, ATM, ATP6V0C, ATP6V0D1, ATP6V1A, ATP6V1B2, ATP6V1C1, ATP6V1C2, ATP6V1D, ATP6V1E1, ATP6V1G1,
ATP6V1H, BAZ1A, BAZ1B, BCAP29, BCAP31, BCCIP, BET1, BIN1, BLOC1S5, BLOC1S6, CAB39, CACYBP, CADPS2, CALR, CANX, CASK, CASP1, CASP3, CASP7, CASP8, CCDC50, CCND1, CDC42, CDC42BPB, CDC5L,
CDIPT, CDK1, CDK4, CDK5, CENPV, CFL1, CHD3, CHD4, CHMP1A, CHMP1B, CHMP2A, CHMP5, CHP1, CISD2, CKAP5, CLTA, CLTC, CNN2, CNPY3, COG3, COG4, COMMD3, COPB1, COPB2, COPE,
COPG1, COPZ1, CPNE1, CPNE3, CSNK1A1, CSNK2A2, CTNNB1, CTNND1, DCTN2, DCTN3, DGKK, DGKQ, DIAPH1, DIDO1, DNM2, DNMBP, DOCK1, DOCK5, DOCK6, DST, DUSP3, DYNC1H1, DYNC1I2, DYNC1LI2, ECSIT,
EHD1, EHD4, EIF2B1, EIF2B2, EIF2B3, EIF2B4, EIF2B5, EIF2D, ELMO3, EPB41L2, EPHA2, EPS8, EPS8L2, EPS8L3, ERGIC1, ERGIC3, ERLIN1, ERLIN2, EXOC1, EXOC2, EXOC3, EXOC4, EXOC5, EXOC6, EXOC7,
EXOC8, FGD4, FLNB, FLOT1, FNBP1L, FRMPD3, GAA, GBF1, GDI2, GIGYF2, GLYR1, GNA11, GNAI1, GNAI2, GNAI3, GNAS, GNB1, GOLIM4, GOLPH3, GOPC, GOSR1, GOSR2, GPRC5A, GRB2, GRIPAP1,
GSK3B, HCFC1, HGS, HLA-C, HNF4A, HOOK1, HSPA1B, HTT, ILKAP, IPCEF1, IQGAP1, IQGAP2, IQGAP3, IST1, ITPR1, ITPR2, ITPR3, JAK1, KIF1A, KIF20B, KIF2A, KIF4A, KIF5B, KIFC1, KLC1,
KLC2, KLC4, LAMP1, LGMN, LGR5, LIN7C, LMO7, LRCH4, LRP10, MAD2L1, MAP2K3, MAP2K4, MAPK1, MAPK14, MAPK3, MAPK7, MAPK8, MAPK8IP3, MAPKAPK3, MAPRE1, MARK2, MAX, MCM2, MOSPD2, MTOR,
MVP, MYC, MYH9, MYO7B, MYOF, NAPG, NCAPG, NIBAN2, NRAS, NRBP1, NSF, NSMCE3, NUDC, NUP50, OSBP, OSBPL10, PDCD4, PDCD6, PDCD6IP, PDS5A, PDS5B, PGAM5, PHB1, PHB2, PIK3C2B,
PIK3R1, PIN1, PITPNA, PITPNB, PKN2, PLA2G4A, PLEC, PLEK2, PLEKHA2, PLEKHA5, PLEKHA7, PLEKHF2, PLEKHG3, PLEKHH1, PLIN3, PLS1, PPM1A, PPP1CA, PPP1CB, PPP1R7, PPP1R9B, PPP2CA, PPP4R3A, PPP5C, PRAF2,
PRKAB1, PRKAG1, PRKAR2A, PRKCD, PRKDC, PSEN1, PTK2, PTP4A1, PTPN1, RAB10, RAB11B, RAB13, RAB14, RAB17, RAB18, RAB19, RAB1A, RAB21, RAB23, RAB2A, RAB33B, RAB35, RAB3GAP1, RAB43, RAB5A,
RAB5B, RAB5C, RAB6A, RAB7A, RAB8A, RAB9A, RABAC1, RABEP1, RABL3, RABL6, RAC1, RACGAP1, RACK1, RALA, RALB, RAN, RANBP1, RANBP17, RANGAP1, RAP1A, RAP1GDS1, RAP2B, RAPGEF4, RASL11A, RBX1,
RHEB, RHOA, RHOT1, RHOT2, RIF1, RIMS1, RINT1, RMND1, RPS6KA5, RRAS2, RSF1, RSU1, RTN3, SACM1L, SAR1A, SCAMP1, SCAMP2, SCAMP3, SCARB2, SCFD1, SCFD2, SCP2, SDF4, SEC22B, SEC23A,
SEC31A, SEC61A1, SEC61B, SEL1L, SEPTIN10, SEPTIN11, SEPTIN14, SEPTIN2, SEPTIN7, SEPTIN8, SEPTIN9, SFT2D3, SGK3, SHB, SHBG, SIGMAR1, SKP1, SLC25A33, SLC30A9, SMAD2, SMAD4, SMC1A, SMC2, SMC3, SMC4,
SNAP23, SNF8, SNPH, SNX1, SNX12, SNX13, SNX14, SNX2, SNX3, SNX4, SNX5, SPECC1L, SPTBN1, STAG1, STAM, STAMBPL1, STARD10, STARD5, STAT1, STAT3, STEAP3, STOML2, STX12, STX16, STX17,
STX18, STX3, STX4, STX5, STXBP2, STXBP3, SWAP70, SYK, SYNE2, SYNJ2BP, TAGLN2, TAP1, TAP2, TBC1D4, TEC, TFRC, TJP1, TJP2, TLN1, TLN2, TM9SF1, TMED10, TNFAIP8, TOM1, TP53BP2,
TPX2, TRAPPC3, TRAPPC4, TRIM24, TRIM28, TRRAP, TXLNA, TXLNG, UCHL3, UHRF1, ULK3, UNC93B1, URGCP, USE1, USH1C, USP8, USP9X, VAC14, VAMP3, VAMP7, VAMP8, VAPA, VAPB, VASP, VAV2,
VIPAS39, VPS16, VPS18, VPS25, VPS26A, VPS28, VPS29, VPS33A, VPS33B, VPS35, VPS36, VPS37B, VPS4A, VPS4B, VPS51, VTA1, VTI1A, WASF2, WASHC2A, WASL, XPO4, XPO7, XPOT, ZFPL1, ZFYVE1,
ZW10, ZWILCH, ZWINT

Link: http://www.ncbi.nlm.nih.gov/gene/100137049
